RBMY2FP (Homo sapiens): relations recorded in curated interaction databases

RBMY2FP interacts with HMBOX1 (BioGRID) [PMID 25416956].